D-aspartate oxidase activity
Canis lupus familiaris, Gene Ontology annotations

Catalysis of the reaction: D-aspartate + H2O + O2 = H2O2 + NH4+ + oxaloacetate.

Identifier: GO:0008445
Parent terms: is a D-amino-acid oxidase activity
Aspect: molecular function
Evidence codes: IBA biological aspect of ancestor; IEA electronic annotation

Genes annotated directly (1):
- DDO (D-aspartate oxidase): enables, IEA; IBA
